Gene set: MP_DECREASED_HEART_VENTRICLE_MUSCLE_CONTRACTILITY
Species: Mus musculus
Database: MSigDB 2026.2.Mm, Mammalian Phenotype Ontology
Description: reduced ability of the heart ventricle muscle to shorten or to develop increased tension, often measured by ventricular ejection fraction volume
Exact source: MP:0005598

Members (109):
Abcc9, Tmem70, Creg1, Grem2, Plat, Mb, Aars1, Klk1, Cox7a1, Irx4, Myh6, Mybpc3, Zfpm2, Gpld1, Crem, Txnip, Fam120b, Hspb8, Cav3, Casq2, Emd, Sod2, Map3k1, Cmya5, Gipc1,
Bcl2l13, Cnot3, Hey2, Vegfa, Col1a1, Fkbp1a, Speg, Ryr2, Cryab, Ace2, Bag5, Ptpn11, Dsc2, Synm, Tbx20, Ergic2, Chd4, D830005E20Rik, Pnpla2, Nek6, Cert1, Vcl, Nkx2-5, Atp2a2, Lama4,
Cav1, Gja1, Arsb, Lrrc25, Ergic3, Pdlim3, Thra, Ctsl, Tnf, Ndufs6, Idua, Mef2c, Des, Adcy6, Gt(ROSA)26Sor, Nrg1, Alpk3, Galnt1, Kras, Timp3, Plce1, Adipoq, Thbs4, Ppp1r13l, Vav3,
Rbm20, Csrp3, Hbegf, Myl2, Nol3, Lmna, Dsg2, Egfr, Tbc1d25, Il18, Rxra, Dnm1l, Grk2, Slc4a1, Ier3, Tecrl, Cdc42, Smarcd3, Fhod3, Apln, Ttn, Cap2, Ppp3r1, Adm, Abi3bp,
Atpaf1, Akap13, Tnnt2, Klf15, Adamtsl2, Hprt1, Ppargc1a, Pax3, Erp44
